cardiac arrest
Caenorhabditis elegans, Alliance of Genome Resources disease annotations

A congestive heart failure characterized by a sudden stop in effective blood circulation due to the failure of the heart to contract effectively or at all.

Identifier: DOID:0060319
Synonyms: Asystole; asystoles; Cardiopulmonary Arrest; circulatory arrest; heart arrest
Parent terms: is a congestive heart failure
Evidence codes: IEA electronic annotation

Associated genes (10):
- acs-17 (long-chain-fatty-acid--CoA ligase): implicated via orthology, IEA based on ACSL3 (Hsa)
- acs-4 (long-chain-fatty-acid--CoA ligase): implicated via orthology, IEA based on ACSL3 (Hsa)
- atg-7 (Ubiquitin-like modifier-activating enzyme ATG7): implicated via orthology, IEA based on Atg7 (Rno)
- cbp-1 (Protein cbp-1): marker via orthology, IEA based on EP300 (Hsa)
- dlc-1 (Dynein light chain 1, cytoplasmic): marker via orthology, IEA based on Dynll1 (Rno)
- itr-1 (Inositol 1,4,5-trisphosphate receptor itr-1): marker via orthology, IEA based on Itpr1 (Rno)
- octr-1 (G-protein coupled receptors family 1 profile domain-containing protein): implicated via orthology, IEA based on ADRA2B (Hsa)
- pat-3 (Integrin beta pat-3): implicated via orthology, IEA based on ITGB3 (Hsa)
- pyp-1 (Inorganic pyrophosphatase 1): implicated via orthology, IEA based on PPA2 (Hsa)
- unc-44 (AO66 ankyrin;Ankyrin-2;Trans-sialidase;UNC-44;ZU5 domain-containing protein): implicated via orthology, IEA based on ANK2 (Hsa)
